Transcription factor: ZNF513 (zinc finger protein 513)
Species: Homo sapiens
Database: ChEA3 tissue library, retina
Content: genes co-expressed with the factor in samples of this tissue

Co-expressed genes (300):
LRRC56, TMEM198, P4HTM, DIPK1B, ABHD16A, NOXA1, DUSP8P1, TMEM9, BOLA1, FAM50B, KLHDC3, NHLRC1, HSD17B8, MRPL55, ELFN1, SCNN1D, CTSF, LMO1, ZNF672, RHPN1, PODXL2, CACFD1, TMEM175, LRRC61, H1-10,
MGMT, GTF2IRD1, ZNF362, GPSM1, RP11-104G3.2, ZNF853, POMGNT2, SLC41A3, TOR2A, ZNF219, FRS3, MRPL57, VWA5B2, DEAF1, TSTD1, C1orf56, FAM90A1, SPTBN2, RP4-740C4.5, AGBL5, WBP1, NISCH, IRF7, REPIN1, JMJD4,
GGACT, SLC2A8, ZNF76, PCDHGB3, MPRIPP1, SH2B2, RABGGTA, RADIL, USP20, PCDHGA12, MIB2, SDHAP3, TBCC, FBLL1, GPT, CRACR2B, RPS21P4, ANKRD39, CXXC5, VPS26B, MRPS21, VPS37D, NFKBIL1, C1QTNF4, CNNM3,
GCK, VPS51, ART5, POMC, MRPL53, EDF1, FO538757.1, RP11-195F19.5, PCDHGA10, TMEM201, SEZ6L2, ARHGEF10L, FNDC10, C12orf57, KLC4, ENO4, KRABD3, ASPRV1, MAGEF1, BAD, USP19, TIGD3, APBB1, MAP10, COQ4,
DEGS2, ZNF79, PEX39, ABHD14A, C9orf50, PCDHGA6, RP11-301M17.1, DAB2IP, ZFTRAF1, LHX2, ACTR1B, TMEM8B, SLC37A4, ADAMTS13, TMEM240, ARL8A, LRRC47, DENND1A, TZMP1, SNAP47, GPANK1, PALM, C16orf86, UCK1, PTPN2P2,
MMP21, IP6K1, EIPR1, C1orf35, ALKBH4, ABHD14A-ACY1, TMEM223, ZBED10P, NMNAT3, PRADC1, PTPRCAP, THTPA, RP11-108M9.5, FMC1, CLK3P2, PCDHGA5, C6orf136, INHA, WASH2P, CFAP90, TMEM37, ESPNL, NCBP2AS2, GALT, ZBTB17,
HTRA2, ABCF3, NDUFAF3, CRB2, BBS1, AMT, RP11-262H14.5, FAM193B, PAOX, PHPT1, PCDHGA2, PWWP2B, MAD1L1, ZNF775, RPP21, H2AC25, GOLT1A, MAP6D1, C8orf82, RP11-815J4.6, PHACTR1, TAF6L, HINT2, LRP3, B3GAT3,
FBRSL1, METTL25B, FAAH, ATP5ME, POLR2J, FOXO6, DBH, ALG1L1P, CYFIP2, ST6GALNAC4P1, NECTIN1, CHCHD6, ZER1, PUF60, SHC2, KCNK12, NDUFV1, BRF2, PCDHA13, MXD4, PACS2, FAM120AOS, CCDC167, MDFI, NDUFS5,
AC090958.5, DALRD3, DNAJC4, DPM3, PHYHD1, BRD3, TRPT1, BBLN, THEM6, PCDHGA3, ARHGAP4, NELFA, RHBDD2, GPR137, PTDSS2, FAM90A25P, FARS2, ENHO, RPL12P25, ANKRD65, VPS28, TMEM25, ZNHIT2, RP11-480I12.2, OR7E14P,
KNDC1, PMF1, NDN, NDUFB8, RP11-43P8.2, TSPAN11, ZNF572, NAA80, MSL3B, ARV1, SPRN, CGREF1, MIIP, PRRT3, RAB4A, RAB24, ROR2, KCND2, DMAC1, PLXNB1, RP11-136C24.3, TUSC1, GPAT2, ECHDC3, CTC-455F18.3,
NENF, TH, SUGT1P3, PGPEP1L, FLRT1, MYO7A, CAND2, HOMER1, PLPP7, SHARPIN, ZNF687, AF131215.1, AC006978.6, TM7SF2, RP11-467H10.1, RP11-87O11.1, SPATA4, CHKA, FBXL14, MOB2, ACTG1P1, PNKD, IDUA, PIERCE1, ACADS,
LAMTOR4, EEFSEC, IFI27L1, RP11-369K16.1, KRABD1, DAGLA, MED19, DGAT1, ENDOG, AGAP3, BSCL2, RPS2P32, C8orf48, HMGB1P35, HLA-Z, ATP6V0B, SPSB3, KIF1A, AK1, PPP1R42, KAT5, STAM, RNF208, RP11-12J10.3, RP11-52I18.1
